Organism: Mus musculus
Source: miEAA, GO Annotations indirect mature

microRNAs (1):
- mmu-miR-758-3p

microRNA set: basement membrane disassembly (GO:0034769)
